ARMODAFINIL
Homo sapiens, Probes & Drugs

Targets (4):
- ADRA1D (adrenoceptor alpha 1D): agonist
- DRD2 (dopamine receptor D2): cellular pActivity 8.68
- SLC6A3 (solute carrier family 6 member 3): inhibitor, antagonist; biochemical pActivity 5.5; cellular pActivity 5.68; drug target
- DRD3 (dopamine receptor D3): cellular pActivity 4.41
